gga-miR-140-3p
Gallus gallus, miRDB v6.0

Method: targets predicted by MirTarget, scored from 50 to 100; a score above 80 is most likely real

Predicted targets, score 80 to 90 (45):
- PDE5A (phosphodiesterase 5A)
- ETFDH (electron transfer flavoprotein dehydrogenase)
- TMEM200A (transmembrane protein 200A)
- LPL (lipoprotein lipase)
- SPIN1L (spindlin 1 like)
- HTATIP2 (HIV-1 Tat interactive protein 2)
- EPHA4 (EPH receptor A4)
- ADAMTS6 (ADAM metallopeptidase with thrombospondin type 1 motif 6)
- MLX (MAX dimerization protein MLX)
- SPAG6 (sperm associated antigen 6)
- PIP4K2B (phosphatidylinositol-5-phosphate 4-kinase type 2 beta)
- SRP68 (signal recognition particle 68)
- PSKH1 (protein serine kinase H1)
- VPS53 (VPS53 subunit of GARP complex)
- EIF1 (eukaryotic translation initiation factor 1)
- ATP2B4 (ATPase plasma membrane Ca2+ transporting 4)
- TEDC1 (tubulin epsilon and delta complex 1)
- ZMYM3 (zinc finger MYM-type containing 3)
- TCOF1 (treacle ribosome biogenesis factor 1)
- MAN1B1 (mannosidase alpha class 1B member 1)
- LOC107053306 (T-cell surface glycoprotein CD8 alpha chain-like)
- MYOZ3 (myozenin 3)
- LANCL3 (LanC like 3)
- SERINC5 (serine incorporator 5)
- GUCA2B (guanylate cyclase activator 2B (uroguanylin))
- STX16 (syntaxin 16)
- CREB3L2 (cAMP responsive element binding protein 3 like 2)
- ACADSB (acyl-CoA dehydrogenase, short/branched chain)
- AAK1 (AP2 associated kinase 1)
- GTF2A1 (general transcription factor IIA subunit 1)
- IL31RA (interleukin 31 receptor A)
- SRSF7 (serine and arginine rich splicing factor 7)
- IP6K2 (inositol hexakisphosphate kinase 2)
- DTX3L (deltex E3 ubiquitin ligase 3L)
- GRIA4 (glutamate ionotropic receptor AMPA type subunit 4)
- FRS2 (fibroblast growth factor receptor substrate 2)
- KIRREL1 (kirre like nephrin family adhesion molecule 1)
- GALNT15 (polypeptide N-acetylgalactosaminyltransferase 15)
- TTPAL (alpha tocopherol transfer protein like)
- ZFHX4 (zinc finger homeobox 4)
- CNR1 (cannabinoid receptor 1)
- ASB13 (ankyrin repeat and SOCS box containing 13)
- PI4K2A (phosphatidylinositol 4-kinase type 2 alpha)
- DIPK2A (divergent protein kinase domain 2A)
- AGPAT5L (1-acylglycerol-3-phosphate O-acyltransferase 5 like)

Predicted targets, score 90 to 100 (14):
- ABL1 (ABL proto-oncogene 1, non-receptor tyrosine kinase)
- BICD2 (BICD cargo adaptor 2)
- GLT8D1 (glycosyltransferase 8 domain containing 1)
- KRAS (KRAS proto-oncogene, GTPase)
- LTAP1 (lipid transport auxiliary protein 1)
- NAT9 (N-acetyltransferase 9 (putative))
- NEO1 (neogenin 1)
- NOC3L (NOC3 like DNA replication regulator)
- NT5DC1 (5'-nucleotidase domain containing 1)
- PCSK2 (proprotein convertase subtilisin/kexin type 2)
- RAB11AL (RAB11A like member RAS oncogene family)
- RGNL (regucalcin like)
- SPAST (spastin)
- SSBP2 (single stranded DNA binding protein 2)

Transcript models since retired from RefSeq, score 80 or more (19):
XM_001234658 XM_004937316 XM_004941236 XM_004941237 XM_004941238 XM_004941239 XM_004944560 XM_015276478 XM_015279600 XM_015279733 XM_015283108 XM_015287746 XM_015287748 XM_015288859 XM_015289955 XM_015297336 XM_015297337 XM_015299519 XM_420631
